Organism: Schizosaccharomyces pombe
Source: Gene Ontology annotations
Aspect: molecular function
Evidence codes: EXP inferred from experiment; IPI physical interaction; ISS sequence or structural similarity; NAS non-traceable author statement

Genes annotated directly (3):
- ubi4 (ubiquitin): enables, IPI with sst2 (has input sst2) PMID:24787148
- mpg2 (mannose-1-phosphate guanyltransferase): enables, ISS (has input mpg1)
- nro1 (protein Nro1): enables, EXP (happens during cellular response to hypoxia; has input ofd1; part of positive regulation of SREBP signaling pathway) PMID:21481773

Complexes and other annotated entities (1):
- Mitotic Checkpoint Complex: enables, NAS PMID:18556659

Further genes annotated to more specific terms (34):
- igo1
- SPOM_SPAC6B12.13
- SPOM_SPAC26H5.09C (gfo/idh/mocA family oxidoreductase)
- yta4 (ATPase Msp1)
- cgs1 (cAMP-dependent protein kinase regulatory subunit Cgs1)
- ecl2 (protein Ecl2)
- tif211 (translation initiation factor eIF2 subunit alpha)
- spa1 (ornithine decarboxylase antizyme spa1)
- rum1
- mes1 (protein Mes1)
- sds23 (protein sds23)
- spd1
- fub1
- spd2
- glm1 (glomulin)
- nif1
- glm2
- mad3 (mitotic spindle checkpoint protein Mad3)
- hal3 (thymidylate synthase)
- pot1 (shelterin complex subunit Pot1)
- ckb2 (CK2 family regulatory subunit protein)
- ice2 (family protein ICE2)
- pbi2
- cut2 (securin cut2)
- mei3 (meiosis inducing protein Mei3;protein Mei3)
- SPOM_SPBC115.03 (gfo/idh/mocA family oxidoreductase)
- zds1 (zds family phosphatase type A regulator Zds1)
- glc8 (protein phosphatase regulatory subunit Glc8)
- ecl3 (protein Ecl3)
- arb1
- tma19 (translationally-controlled tumor protein)
- skb15
- sfp47 (SH3 domain-containing protein)
- ecl1 (extender of chronological lifespan protein Ecl1)

GO term: enzyme inhibitor activity
A molecular function regulator that reduces a catalytic activity.
Identifier: GO:0004857
Parent terms: is a enzyme regulator activity; is a molecular function inhibitor activity
Child terms with annotated genes: GTPase inhibitor activity (1); ornithine decarboxylase inhibitor activity (1); telomerase inhibitor activity (1); kinase inhibitor activity (11); phosphatase inhibitor activity (7); peptidase inhibitor activity (4); ubiquitin-protein transferase inhibitor activity (4); nuclease inhibitor activity (1); guanyl nucleotide exchange factor inhibitor activity (2); ribonucleoside-diphosphate reductase inhibitor activity (2)
